Sec61 translocon complex
Homo sapiens, Enrichr library Jensen COMPARTMENTS

Set type: proteins located in a subcellular compartment
Resource: http://compartments.jensenlab.org/

Genes (36):
SEC61A1, DNAJB1, LTN1, AQP4, STATH, MARCHF6, SUN2, P2RX2, EDNRB, FAF2, LHFPL5, TSPAN16, DNAJB11, PKD1, PEX3, NEMF, XBP1, CLDN4, DNAJC1, SUN1, HSPA4, AQP1, SYVN1, SEC63, DNAJB9,
RPN1, CFTR, ERBB3, UBE2K, KCNK3, UBE2S, CKAP4, PPL, GET3, SEC62, APLN
